transcription factor TFIIH core complex
Macaca mulatta, Gene Ontology annotations

The 7 subunit core of TFIIH that is a part of either the general transcription factor holo-TFIIH or the nucleotide-excision repair factor 3 complex. In S. cerevisiae/humans the complex is composed of: Ssl2/XPB, Tfb1/p62, Tfb2/p52, Ssl1/p44, Tfb4/p34, Tfb5/p8 and Rad3/XPD.

Identifier: GO:0000439
Synonyms: core TFIIH complex; SSL2-core TFIIH complex
Parent terms: is a RNA polymerase II transcription regulator complex
Child terms with annotated genes: core TFIIH complex portion of holo TFIIH complex (3)
Aspect: cellular component
Evidence codes: IBA biological aspect of ancestor; IEA electronic annotation

Genes annotated directly (4):
- GTF2H3 (general transcription factor IIH subunit 3): part of, IEA; IBA
- GTF2H5 (general transcription factor IIH subunit 5): part of, IBA; IEA
- GTF2H1 (general transcription factor IIH subunit 1): part of, IEA; IBA
- GTF2H4 (general transcription factor IIH subunit 4): part of, IEA; IBA

Genes annotated directly: part of, IEA (6):
CDK7, MNAT1, ERCC3, GTF2H2, ERCC2, CCNH
